# increased hematopoietic stem cell number

Organism: Mus musculus
Source: Mouse Genome Informatics, Mammalian Phenotype annotations of single-gene genotypes

greater cell count of the multipotent, self-renewing stem cells found in the bone marrow, yolk sac and the fetal liver; HSCs give rise to all the types of both the myeloid and lymphoid cell lineages

Genes whose perturbation gives this phenotype (42):
- Ang (angiogenin, ribonuclease, RNase A family, 5): Ang<tm1Dats>/Ang<tm1Dats> PMID:27518564
- Arid1a (AT-rich interaction domain 1A): Arid1a<tm1.1Gusa>/Arid1a<tm1.1Gusa> PMID:20522713
- Arid4a (AT-rich interaction domain 4A): Arid4a<tm1Alb>/Arid4a<tm1Alb> PMID:18728284
- Asah1 (N-acylsphingosine amidohydrolase 1): Asah1<tm1.2Geno>/Asah1<tm1.2Geno> PMID:29908121
- Asxl1 (ASXL transcriptional regulator 1): Asxl1<tm1.1Mjxu>/Asxl1<+> PMID:24255920
- Babam1 (BRISC and BRCA1 A complex member 1): Babam1<Gt(IST11207B9)Tigm>/Babam1<Gt(IST11207B9)Tigm> PMID:25636339
- Bloc1s2 (biogenesis of lysosomal organelles complex-1, subunit 2): Bloc1s2<tm1Wli>/Bloc1s2<tm1Wli> PMID:27719760
- Cbl (Cbl proto-oncogene): Cbl<tm1Soga>/Cbl<tm1Soga> PMID:19620960
- Cdk19 (cyclin dependent kinase 19): Cdk19<em1Smoc>/Cdk19<em1Smoc> PMID:35110726
- Cdk6 (cyclin dependent kinase 6): Cdk6<tm3.1Phin>/Cdk6<tm3.1Phin> PMID:21508411; Cdk6<tm4.1Phin>/Cdk6<tm4.1Phin> PMID:21508411
- Cdkn1a (cyclin dependent kinase inhibitor 1A): Cdkn1a<tm1Tyj>/Cdkn1a<tm1Tyj> PMID:10710306
- Cebpa (CCAAT/enhancer binding protein alpha): Cebpa<tm2Btp>/Cebpa<tm2Btp> PMID:22715416
- Elf4 (E74 like ETS transcription factor 4): Elf4<tm1Nim>/Elf4<tm1Nim> PMID:16530702
- Gfi1 (growth factor independent 1 transcription repressor): Gfi1<tm1Tmo>/Gfi1<tm1Tmo> PMID:22932805
- Gimap5 (GTPase, IMAP family member 5): Gimap5<m1Btlr>/Gimap5<m1Btlr> PMID:20190135
- Gt(ROSA)26Sor (gene trap ROSA 26, Philippe Soriano): Gt(ROSA)26Sor<tm2(H1/tetO-RNAi:Kdm1a)Arte>/Gt(ROSA)26Sor<+> PMID:22699452
- Hoxa9 (homeobox A9): Hoxa9<tm1Mrc>/Hoxa9<tm1Mrc> PMID:17761289
- Ifng (interferon gamma): Ifng<tm1.1Hayg>/Ifng<tm1.1Hayg> PMID:25342713
- Itga2b (integrin alpha 2b): Itga2b<tm1(GFP/cre)Emam>/Itga2b<tm1(GFP/cre)Emam> PMID:12871637
- Kmt2e (lysine (K)-specific methyltransferase 2E): Kmt2e<tm1Nik>/Kmt2e<tm1Nik> PMID:18818388
- Kras (Kras proto-oncogene, GTPase): Kras<tm4.1Bbd>/Kras<tm4.1Bbd> PMID:25359213
- Man2a1 (mannosidase 2, alpha 1): Man2a1<tm1Jxm>/Man2a1<tm1Jxm> PMID:9230311
- Matk (megakaryocyte-associated tyrosine kinase): Matk<tm1Sor>/Matk<tm1Sor> PMID:16574955
- Mcm3 (minichromosome maintenance complex component 3): Mcm3<tm1.1Geno>/Mcm3<tm1.1Geno> PMID:26456157
- Myb (Myb proto-oncogene, transcription factor): Myb<M303V>/Myb<M303V> PMID:15691758; Myb<boo>/Myb<boo> PMID:20610815
- Npm1 (nucleophosmin 1): Npm1<Gt(OST331547)Lex>/Npm1<+> PMID:21979879; Npm1<tm1Hft>/Npm1<+> PMID:23226219
- Per2 (period circadian clock 2): Per2<tm1Drw>/Per2<tm1Drw> PMID:23193187
- Pfkm (phosphofructokinase, muscle): Pfkm<tm1Fbos>/Pfkm<tm1Fbos> PMID:19696889
- Pml (promyelocytic leukemia): Pml<tm1.1Ews>/Pml<tm1.1Ews> PMID:29191918; Pml<tm1Ppp>/Pml<tm1Ppp> PMID:29191918
- Pole4 (polymerase (DNA-directed), epsilon 4 (p12 subunit)): Pole4<tm1(KOMP)Vlcg>/Pole4<tm1(KOMP)Vlcg> PMID:29754823
- Rbm15 (RNA binding motif protein 15): Rbm15<tm1.1(MAL)Dgg>/Rbm15<tm1.1(MAL)Dgg> PMID:19287095
- Runx1 (runt related transcription factor 1): Runx1<tm3Itan>/Runx1<tm3Itan> PMID:20139099
- Scmh1 (Scm polycomb group homolog 1): Scmh1<tm1Yota>/Scmh1<tm1Yota> PMID:23207902
- Sipa1 (signal-induced proliferation associated gene 1): Sipa1<tm1Nm>/Sipa1<tm1Nm> PMID:12892713
- Spi1 (Spi-1 proto-oncogene): Spi1<tm1Kast>/Spi1<+> PMID:23395001; Spi1<tm4.1Dgt>/Spi1<tm4.1Dgt> PMID:23395001
- Spp1 (secreted phosphoprotein 1): Spp1<tm1Rit>/Spp1<tm1Rit> PMID:15845900
- Tal1 (T cell acute lymphocytic leukemia 1): Tal1<tm1.1Bgo>/Tal1<tm1.1Bgo> PMID:22401818
- Tcim (transcriptional and immune response regulator): Tcim<tm1Icle>/Tcim<tm1Icle> PMID:24937306
- Tet2 (tet methylcytosine dioxygenase 2): Tet2<Gt(AN0709)Wtsi>/Tet2<Gt(AN0709)Wtsi> PMID:21723201; Tet2<tm1.2Rao>/Tet2<tm1.2Rao> PMID:21873190; Tet2<tm1.1Mjxu>/Tet2<tm1.1Mjxu> PMID:21803851
- Trp53 (transformation related protein 53): Trp53<tm1Tyj>/Trp53<tm1.1Umol> PMID:23538418; Trp53<tm1Tyj>/Trp53<tm2.1Umol> PMID:23538418
- Wbp1l (WW domain binding protein 1 like): Wbp1l<tm2a(EUCOMM)Hmgu>/Wbp1l<tm2a(EUCOMM)Hmgu> PMID:31845480
- Zfand2b (zinc finger, AN1 type domain 2B): Zfand2b<tm1Otin>/Zfand2b<tm1Otin> PMID:26692333

Identifier: MP:0004809
Synonyms: increased haematopoietic progenitor cell number; increased haematopoietic stem cell number; increased haemopoietic progenitor cell number; increased hematopoietic progenitor cell number; increased hemopoietic progenitor cell number; increased HSCs
Parent terms: is a abnormal hematopoietic stem cell morphology; is a increased hematopoietic cell number
